Set: perphenazine CTD 00006495
Species: Homo sapiens
Database: Enrichr library DSigDB
Set type: genes related to a drug: targets, kinase assay hits, perturbation signatures and literature links
Resource: http://tanlab.ucdenver.edu/DSigDB/DSigDBv1.0/

Genes (34):
- SLC22A2 (solute carrier family 22 member 2)
- MAP4K2 (mitogen-activated protein kinase kinase kinase kinase 2)
- ABCB1 (ATP binding cassette subfamily B member 1)
- CYP1A1 (cytochrome P450 family 1 subfamily A member 1)
- DRD2 (dopamine receptor D2)
- DRD1 (dopamine receptor D1)
- CYP1A2 (cytochrome P450 family 1 subfamily A member 2)
- APAF1 (apoptotic peptidase activating factor 1)
- TP53 (tumor protein p53)
- CHRM1 (cholinergic receptor muscarinic 1)
- ATXN2 (ataxin 2)
- CHRM5 (cholinergic receptor muscarinic 5)
- MLLT3 (MLLT3 super elongation complex subunit)
- UBE2N (ubiquitin conjugating enzyme E2 N)
- TDP1 (tyrosyl-DNA phosphodiesterase 1)
- CBX1 (chromobox 1)
- HTR2A (5-hydroxytryptamine receptor 2A)
- MPHOSPH8 (M-phase phosphoprotein 8)
- MTOR (mechanistic target of rapamycin kinase)
- THPO (thrombopoietin)
- CYP2D6 (cytochrome P450 family 2 subfamily D member 6 (gene/pseudogene))
- PLA2G7 (phospholipase A2 group VII)
- HTR7 (5-hydroxytryptamine receptor 7)
- HTR2C (5-hydroxytryptamine receptor 2C)
- GMNN (geminin DNA replication inhibitor)
- KCNH2 (potassium voltage-gated channel subfamily H member 2)
- PRL (prolactin)
- CHRM4 (cholinergic receptor muscarinic 4)
- HTR6 (5-hydroxytryptamine receptor 6)
- CES1 (carboxylesterase 1)
- GFER (growth factor, augmenter of liver regeneration)
- PREPL (prolyl endopeptidase like)
- RAD52 (RAD52 DNA repair protein)
- TNNI3 (troponin I3, cardiac type)
